dendrite membrane (GO:0032590)
Mus musculus, miEAA, GO Annotations indirect mature

microRNAs (101):
mmu-let-7b-5p, mmu-miR-1195, mmu-miR-1264-3p, mmu-miR-128-3p, mmu-miR-129-5p, mmu-miR-136-5p, mmu-miR-139-5p, mmu-miR-148a-3p, mmu-miR-148b-3p, mmu-miR-149-5p, mmu-miR-152-3p, mmu-miR-15a-5p, mmu-miR-17-5p, mmu-miR-181a-5p, mmu-miR-181b-5p, mmu-miR-181c-5p, mmu-miR-181d-5p, mmu-miR-182-5p, mmu-miR-1843b-5p, mmu-miR-1894-3p, mmu-miR-1897-5p, mmu-miR-190a-5p, mmu-miR-1968-5p, mmu-miR-199a-5p, mmu-miR-19b-3p,
mmu-miR-1b-5p, mmu-miR-204-5p, mmu-miR-223-3p, mmu-miR-24-3p, mmu-miR-26a-5p, mmu-miR-297a-5p, mmu-miR-297b-3p, mmu-miR-301b-3p, mmu-miR-3074-5p, mmu-miR-3082-5p, mmu-miR-3089-5p, mmu-miR-3097-5p, mmu-miR-30e-5p, mmu-miR-3102-5p, mmu-miR-3105-5p, mmu-miR-3108-5p, mmu-miR-3110-3p, mmu-miR-324-3p, mmu-miR-329-3p, mmu-miR-339-3p, mmu-miR-340-5p, mmu-miR-34b-5p, mmu-miR-362-3p, mmu-miR-362-5p, mmu-miR-376c-3p,
mmu-miR-382-5p, mmu-miR-384-3p, mmu-miR-3967, mmu-miR-425-5p, mmu-miR-452-5p, mmu-miR-466a-3p, mmu-miR-466b-3p, mmu-miR-466c-3p, mmu-miR-466d-3p, mmu-miR-466d-5p, mmu-miR-466e-3p, mmu-miR-466f-3p, mmu-miR-466i-3p, mmu-miR-466i-5p, mmu-miR-466k, mmu-miR-466l-5p, mmu-miR-466m-3p, mmu-miR-466n-3p, mmu-miR-466o-3p, mmu-miR-466p-3p, mmu-miR-466q, mmu-miR-467f, mmu-miR-467g, mmu-miR-5101, mmu-miR-5112,
mmu-miR-5121, mmu-miR-5124a, mmu-miR-5135, mmu-miR-539-5p, mmu-miR-541-5p, mmu-miR-582-5p, mmu-miR-590-3p, mmu-miR-665-3p, mmu-miR-669c-3p, mmu-miR-669f-3p, mmu-miR-669m-3p, mmu-miR-686, mmu-miR-691, mmu-miR-694, mmu-miR-7018-3p, mmu-miR-7023-3p, mmu-miR-7068-3p, mmu-miR-758-3p, mmu-miR-759, mmu-miR-764-3p, mmu-miR-7b-5p, mmu-miR-804, mmu-miR-875-3p, mmu-miR-9-5p, mmu-miR-96-3p,
mmu-miR-96-5p
